Organism: Schizosaccharomyces pombe
Source: Gene Ontology annotations
Aspect: biological process
Evidence codes: IBA biological aspect of ancestor; IC inferred by curator; IEA electronic annotation; ISO sequence orthology

Genes annotated directly (4):
- ayr1 (1-acyldihydroxyacetone phosphate reductase): involved in, IBA
- mgl1 (serine hydrolase): involved in, IC; IEA
- ptl3 (triacylglycerol lipase): involved in, ISO
- SPOM_SPAC57A10.08C (carboxylic ester hydrolase): involved in, IBA

GO term: triglyceride catabolic process
The chemical reactions and pathways resulting in the breakdown of a triglyceride, any triester of glycerol.
Identifier: GO:0019433
Synonyms: triacylglycerol catabolic process; triacylglycerol catabolism; triglyceride breakdown; triglyceride catabolism; triglyceride degradation
Parent terms: is a triglyceride metabolic process; is a acylglycerol catabolic process
